GO term: coated vesicle
Species: Homo sapiens
Database: Gene Ontology annotations
Description: Small membrane-bounded organelle formed by pinching off of a coated region of membrane. Some coats are made of clathrin, whereas others are made from other proteins.
Identifier: GO:0030135
Parent terms: is a cytoplasmic vesicle
Child terms with annotated genes: COPII-coated ER to Golgi transport vesicle (93); clathrin-coated vesicle (223); COPI-coated vesicle (25); coated vesicle membrane (205)
Aspect: cellular component
Further genes annotated only to more specific terms: 318
Evidence codes: IDA direct assay; ISS sequence or structural similarity

Genes annotated directly (3):
- CLTCL1 (clathrin heavy chain like 1): located in, IDA PMID:19509056
- HSPD1 (heat shock protein family D (Hsp60) member 1): located in, IDA PMID:11807771
- SLC28A2 (solute carrier family 28 member 2): located in, ISS (part of neuron; part of striatum)
